Organism: Xenopus laevis
Source: Alliance of Genome Resources disease annotations
Evidence codes: IEA electronic annotation

Associated genes (2):
- impg2.L (interphotoreceptor matrix proteoglycan 2 L homeolog): implicated via orthology, IEA based on IMPG2 (Hsa)
- impg2.S (interphotoreceptor matrix proteoglycan 2 S homeolog): implicated via orthology, IEA based on IMPG2 (Hsa)

Disease: retinitis pigmentosa 56
A retinitis pigmentosa that has material basis in mutation in the IMPG2 gene on chromosome 3q12.3.
Identifier: DOID:0110371
Synonyms: RP56
Parent terms: is a autosomal recessive disease; is a retinitis pigmentosa
